Organism: Saccharomyces cerevisiae
Source: YeastEnrichr library GO Biological Process 2018
Set type: genes annotated to a Gene Ontology biological process

Genes (27):
SAC1, ARG82, INP53, INP52, INP51, CWH43, VPS34, PLB3, PIS1, CST26, CMD1, BST1, MLG1, SEC14, CSR1, CDS1, PIK1, YMR1, VPS30, MSS4, STT4, FIG4, SFH5, INP54, FAB1,
LSB6, VAC14

Set: phosphatidylinositol metabolic process (GO:0046488)
